Organism: Homo sapiens
Source: HGNC gene groups

Family (7):
- CSNK1A1
- CSNK1A1L
- CSNK1D
- CSNK1E
- CSNK1G1
- CSNK1G2
- CSNK1G3

VRK serine/threonine family (3):
VRK1, VRK2, VRK3

Tau tubulin family (2):
- TTBK2 (tau tubulin kinase 2)
- TTBK1 (tau tubulin kinase 1)

Gene group: Casein kinase 1 and related kinase families
References: PMID:36275622, PMID:12471243.
Identifier: HGNC group 3778
Child terms with annotated genes: Casein kinase 1 family (CSNK) (7); VRK serine/threonine kinase family (VRK) (3); Tau tubulin kinase family (TTBK) (2)
